Transcription factor: GSX1 (GS homeobox 1)
Species: Homo sapiens
Database: ChEA3 tissue library, prostate
Content: genes co-expressed with the factor in samples of this tissue

Co-expressed genes (300):
RP11-304C16.3, GLUD1P9, CIR1P1, STMN1P2, TRIM60P16, MTND2P39, RP11-304C12.4, RP11-769N22.2, GLYCAM1, NIFKP7, OR7A3P, POU3F4, RP11-483E23.12, RP11-536P16.11, OR4D9, ACTR3BP1, OR4C50P, RP11-471G13.5, OR7E109P, RP11-197P3.1, OR5K3, P2RY10BP, CSF2RBP1, RP11-38O23.7, RP11-598O8.1,
RP11-379J13.1, LINC03052, RP4-655L22.5, PRPS1P1, RP5-1125M8.3, OR1X5P, OR4A3P, ABHD17AP7, MRPL57P6, DEFB118, UBL5P1, TAAR4P, MTND5P34, RP11-235G24.2, MYCLP2, RP11-1057N3.2, TEDDM2P, MARK2P5, NEK4P3, RP11-468N14.12, IGLVIV-66-1, RPEP5, OR5T3, GS1-466O4.2, NDUFA12P1,
IGKV2D-18, GS1-383H3.6, OR5AM1P, RP11-13L2.1, CYCSP43, RP11-502F1.2, RP11-21I4.4, AP001506.1, TRAJ60, CFTRP3, IGKV2OR2-1, PUDPP3, VN1R104P, RP3-358H7.1, RP11-805L22.1, RP11-215H18.5, AC130464.1, VN1R74P, CHEK2P4, RP11-654C22.1, OR4A10P, RP11-507J18.1, RP13-324D24.1, FMO8P, HMGB3P2,
TRDJ3, MTND1P29, RBM22P13, TXNP7, MTND6P13, AC068287.1, KATNBL1P1, OR4C1P, RP11-355B11.1, RP11-363E6.1, RP11-109E12.4, FAM218BP, AC098784.1, CTD-2396E7.7, OR5AC2, CTC-360J11.6, LL0XNC01-177E8.2, MTND1P33, RP11-101E5.2, RP11-93B21.1, RP11-863N1.4, RP1-73A14.2, IGLV3-31, DEFB105A, RP11-18O11.1,
PRSS3P3, RP1-232L24.5, VN1R88P, MTND4LP16, MRPS11P1, RP11-321E2.5, RP11-715F10.6, NDUFB4P9, IGHVII-65-1, RPL31P13, HMGB3P19, AC009892.2, RP11-163O19.3, AC092170.1, RP11-464I4.1, RP11-320J16.1, SLC2A13P1, PSMB7P1, OR2AL1P, OR8U3, CBX3P8, TMEM167AP1, RARRES2P9, RP11-481A20.8, AP000567.27,
RP11-810F22.1, RP11-428F18.2, RNF10P1, RP11-97N10.1, LUZP4P1, CDY8P, RP11-359P18.6, AC010975.2, CYLC1, RP11-9G10.1, RP11-72I18.1, RP11-143E21.1, VN2R9P, LCE2D, OR4C14P, OR5V1, SEC63P2, CYB5AP5, OR7E163P, TRAV37, ANP32BP2, FAM166AP9, RP11-360K13.2, GM2AP1, RPS14P7,
RP11-173M1.3, ARL5AP1, IGKV3-34, CSTP1, RP11-393B14.2, GS1-542M4.3, RP11-285A15.1, AC107399.1, RP11-489M13.2, RP11-380I10.3, RP5-1014O16.1, OR6C7P, NANOGNBP1, ROBO2P1, MTND2P3, KRT18P46, OR6C74, OR5M4P, SCGB1D4, RP11-351E7.2, OR4A17P, CRYGB, ACTG1P13, RPL12P46, MAPKAPK5P1,
RP11-212J19.1, TRBV22OR9-2, CTD-2119L1.1, CTD-2358C21.2, OR4Q2, RP11-313C15.2, OR4B2P, GARS1P1, KRTAP29-1, KRTAP22-2, RP11-651J20.1, RP11-216P16.6, OR2T2, OR4C9P, RP11-575N15.1, RFKP2, GUCA1C, RP11-265D20.1, TSPY21P, RP11-349A22.2, OR5H3P, IGLC4, RP11-366M4.14, RBM22P6, KRTAP19-9P,
TMEM225, OR51A1P, CYCTP, RP3-416J7.1, MRPS18BP2, RP11-362B23.1, RP1-56K13.6, RAB28P2, RP11-113D6.3, RP11-408E1.1, BMP15, AC005559.3, RP11-693I21.1, MED6P1, LYZL2, OR4A6P, TRBV7-5, OR10K2, RPL9P33, RP11-476M19.1, RP3-437C15.2, RP11-227H4.1, UGT1A12P, RP11-220H4.2, OR9G1,
VN1R79P, RP4-659I19.1, RP11-715L17.1, RP11-108M12.2, UGT2A2, OR6C75, AC009161.1, OR3B1P, ZDHHC20P2, SRMP1, IFNA6, CTD-3073N11.5, CTD-2218K11.3, LCE6A, RPL36P20, RP11-328P23.3, RP11-374I15.1, UBE2V1P11, RP11-349A22.3, IGHVIII-44, RP11-274E6.1, CTD-2314B22.2, OR5M3, OR5B3, RP11-19P22.10,
MTND4LP2, SLC29A4P1, RP11-379I19.2, RP11-289E15.1, AP000889.2, BX682235.1, IGHVIII-13-1, DUX4L33, RP11-993B23.1, KB-288A10.17, OR7E159P, OR4A2P, AE000659.41, AC079448.1, ATP5MC1P8, TRBV24OR9-2, PRAMEF10, RP1-57E3.1, COX5BP8, KRTAP19-4, MIPEPP2, AKR1B1P4, OR1G1, RP11-93H10.1, RP11-506B6.5,
CST8, GEMIN2P1, RP11-467N20.6, RP1-269O5.3, OR10AK1P, RP11-289I10.3, NPAP1P7, RP11-355I22.8, RP11-782K4.1, RP11-56L13.6, RP11-136I14.3, RP11-561G1.3, RP11-700E23.3, MSANTD2P1, CTD-3216D2.4, LCE3B, RP11-213N20.1, GS1-388B5.8, RP11-429G17.2, RP1-142O9.2, MRPS5P3, RP3-431A14.4, CTC-550M4.1, RP11-435O11.5, AC063976.1
